# Human adenovirus 41 protease

Organism: Homo sapiens
Source: Enrichr library Virus-Host PPI P-HIPSTer 2020
Set type: human proteins that interact, or are predicted to interact, with a virus or viral protein
Resource: http://phipster.org/

Genes (15):
GRB2, BRCA1, AP2A1, UBC, DNAL4, ESR1, UBD, STAT1, SUMO2, SRC, STAT3, ATM, DYNLL1, APP, PCK1
